Organism: Homo sapiens
Source: miEAA, miRPathDB Reactome mature

microRNAs (6):
hsa-miR-125b-5p, hsa-miR-141-3p, hsa-miR-26a-5p, hsa-miR-29a-3p, hsa-miR-29b-3p, hsa-miR-29c-3p

microRNA set: TET123 and TDG demethylate DNA
